Organism: Homo sapiens
Source: Enrichr library DisGeNET
Set type: genes associated with a disease
Resource: https://www.disgenet.org

Genes (178):
TMCO1, PLOD3, EHMT1, OFD1, FBN1, ACTB, MTOR, SMOC1, FLNB, EDA, ZMPSTE24, TCTN2, CCDC22, KRAS, GTF2IRD1, GGCX, ADAMTSL2, DVL1, PEX6, SMC3, PAX3, ECE1, PAK3, PAM16, FOXG1,
IL1RAPL1, LRP2, ALDH6A1, DVL3, NRAS, NPR2, ARSL, TCTN3, LONP1, AFF4, ADNP, LTBP3, TAPT1, ABCC8, WNT5A, IQSEC2, SC5D, COL11A1, MLLT1, RPS7, INS, RAB3GAP2, UBA1, BPNT2, SLC12A6,
RECQL4, MOCS2, CASK, YWHAE, TCF4, GCK, MLXIPL, KIF7, PTCH1, SMC1A, TBL1XR1, FZD2, DHCR24, CCDC88A, HSPA9, UBE3B, CDCA7, GATA4, ADSL, CLIP2, TBC1D20, GPC3, MOCS1, HDAC8, SMCHD1,
ZNHIT3, CANT1, PLA2G6, ATP6V1E1, CDKN1C, KMT2A, DIS3L2, MAP2K1, STAMBP, SETBP1, SLC26A2, ROR2, PDE4D, ATP6V1A, GPC4, FGFR1, INPPL1, TBL2, HDAC6, BLM, GTF2I, GBA1, PIGO, PAFAH1B1, MAF,
CLP1, FLI1, CD96, ATRX, FLII, HIC1, ATP6V0A2, LIFR, WASHC5, YARS2, ATAD3A, UBR1, DCPS, NIPBL, RAB3GAP1, AGA, FOXP1, KCNJ11, PTH1R, KIF1A, SHOC2, MEF2C, MAP2K2, COL2A1, POU1F1,
SOX11, NFIX, SIN3A, KIF22, PIGN, PUS1, ZDHHC15, FGD1, RAD21, RSPRY1, RFC2, DPM2, TRIO, FAM20C, BAZ1B, FGFR2, NXN, GJA1, MBD5, BMPER, NEXMIF, MYMK, NALCN, BRAF, TRIP11,
NFIA, GLI3, PEPD, PYCR2, RAI1, EFTUD2, SPECC1L, COL11A2, DNMT3B, BUB1B, RAB18, MARS2, ELN, SETD5, PTEN, DEAF1, LIMK1, PRKAR1A, AVP, DPYD, RIPK4, DDR2, PUF60, ZBTB24, FLNA,
PDX1, GPC6, MYH3

Gene list: Short nose
